# acetyl-aspartyl-glutamyl-valyl-aspartal

Organism: Homo sapiens
Source: Harmonizome dataset CTD Gene-Chemical Interactions
Set type: chemical
Association: gene-chemical associations by manual literature curation
Measurement: association by literature curation

Genes (12):
CASP3 CASP7 CASP8 CTNNB1 EIF2AK2 EIF2S1 GJB1 GJB2 NFE2L2 PARP1 PRKCD SNCA

Link: http://ctdbase.org/detail.go?type=chem&acc=C099158
